Organism: Homo sapiens
Source: Gene Ontology annotations
Aspect: biological process
Evidence codes: IEA electronic annotation

Genes annotated directly (3):
- PELI3 (pellino E3 ubiquitin protein ligase family member 3): involved in, IEA
- PELI2 (pellino E3 ubiquitin protein ligase family member 2): involved in, IEA
- PELI1 (pellino E3 ubiquitin protein ligase 1): involved in, IEA

Further genes annotated to more specific terms (3):
- APP (amyloid beta precursor protein)
- NLRP12 (NLR family pyrin domain containing 12)
- SIGIRR (single Ig and TIR domain containing)

GO term: regulation of Toll signaling pathway
Any process that modulates the frequency, rate or extent of the Tl signaling pathway.
Identifier: GO:0008592
Synonyms: regulation of Tl signaling pathway; regulation of Tl signalling pathway; regulation of Toll signalling pathway
Parent terms: is a regulation of signal transduction
Regulates: regulates Toll signaling pathway
Child terms with annotated genes: negative regulation of Toll signaling pathway (2); positive regulation of Toll signaling pathway (1)
